Gene class: Translocation
Species: Homo sapiens
Database: Human Protein Atlas

Genes (82):
- PCID2 (PCI domain containing 2)
- AAAS (aladin WD repeat nucleoporin)
- NUP98 (nucleoporin 98 and 96 precursor)
- DNAJC15 (DnaJ heat shock protein family (Hsp40) member C15)
- SEC62 (SEC62 preprotein translocation factor)
- TIMM29 (translocase of inner mitochondrial membrane 29)
- SEC13 (SEC13 homolog, nuclear pore and COPII component)
- TRAM1 (translocation associated membrane protein 1)
- SEC61B (SEC61 translocon subunit beta)
- TIMM23B (translocase of inner mitochondrial membrane 23 homolog B)
- TIMM44 (translocase of inner mitochondrial membrane 44)
- SEC61A2 (SEC61 translocon subunit alpha 2)
- NUP210 (nucleoporin 210)
- PEX5 (peroxisomal biogenesis factor 5)
- SERP1 (stress associated endoplasmic reticulum protein 1)
- RANBP2 (RAN binding protein 2)
- NUP88 (nucleoporin 88)
- PARP11 (poly(ADP-ribose) polymerase family member 11)
- TIMM21 (translocase of inner mitochondrial membrane 21)
- DNAJC19 (DnaJ heat shock protein family (Hsp40) member C19)
- NUP188 (nucleoporin 188)
- NUP155 (nucleoporin 155)
- TRAM2 (translocation associated membrane protein 2)
- NUP43 (nucleoporin 43)
- TNKS (tankyrase)
- AHCTF1 (AT-hook containing transcription factor 1)
- NUP35 (nucleoporin 35)
- TIMM8B (translocase of inner mitochondrial membrane 8 homolog B)
- NUP42 (nucleoporin 42)
- NUP54 (nucleoporin 54)
- TIMM13 (translocase of inner mitochondrial membrane 13)
- TRAM1L1 (translocation associated membrane protein 1 like 1)
- MCM3AP (minichromosome maintenance complex component 3 associated protein)
- GLE1 (GLE1 RNA export mediator)
- TIMM10 (translocase of inner mitochondrial membrane 10)
- TIMM17A (translocase of inner mitochondrial membrane 17A)
- TIMM8A (translocase of inner mitochondrial membrane 8A)
- RRBP1 (ribosome binding protein 1)
- MX2 (MX dynamin like GTPase 2)
- TIMM10B (translocase of inner mitochondrial membrane 10B)
- NUP93 (nucleoporin 93)
- SEH1L (SEH1 like nucleoporin)
- PAM16 (presequence translocase associated motor 16)
- ZMAT3 (zinc finger matrin-type 3)
- TIMM22 (translocase of inner mitochondrial membrane 22)
- POM121 (POM121 transmembrane nucleoporin)
- NUP153 (nucleoporin 153)
- NUP37 (nucleoporin 37)
- TPR (translocated promoter region, nuclear basket protein)
- NUP50 (nucleoporin 50)
- NPIPA1 (nuclear pore complex interacting protein family member A1)
- NUP85 (nucleoporin 85)
- NUP160 (nucleoporin 160)
- CETN2 (centrin 2)
- CHCHD4 (coiled-coil-helix-coiled-coil-helix domain containing 4)
- NUP62 (nucleoporin 62)
- MVP (major vault protein)
- ENY2 (ENY2 transcription and export complex 2 subunit)
- PEX14 (peroxisomal biogenesis factor 14)
- SEC61G (SEC61 translocon subunit gamma)
- TIMM9 (translocase of inner mitochondrial membrane 9)
- NDC1 (NDC1 transmembrane nucleoporin)
- TIMM23 (translocase of inner mitochondrial membrane 23)
- TIMM17B (translocase of inner mitochondrial membrane 17B)
- POM121C (POM121 transmembrane nucleoporin C)
- SEC61A1 (SEC61 translocon subunit alpha 1)
- CETN3 (centrin 3)
- NUP107 (nucleoporin 107)
- NXF1 (nuclear RNA export factor 1)
- SIL1 (SIL1 nucleotide exchange factor)
- NUP214 (nucleoporin 214)
- ABRA (actin binding Rho activating protein)
- NUP133 (nucleoporin 133)
- NUP58 (nucleoporin 58)
- SENP2 (SUMO specific peptidase 2)
- RANBP17 (RAN binding protein 17)
- TIMM50 (translocase of inner mitochondrial membrane 50)
- PEX13 (peroxisomal biogenesis factor 13)
- TOMM22 (translocase of outer mitochondrial membrane 22)
- NUTF2 (nuclear transport factor 2)
- NUP205 (nucleoporin 205)
- BICD2 (BICD cargo adaptor 2)
